GO term: negative regulation of mitotic actomyosin contractile ring assembly
Species: Saccharomyces cerevisiae S288C
Database: Gene Ontology annotations
Description: Any process that stops, prevents or reduces the frequency, rate or extent of mitotic actomyosin contractile ring assembly.
Identifier: GO:1903500
Synonyms: down regulation of actomyosin contractile ring assembly involved in cytokinesis after mitosis; down regulation of contractile ring assembly involved in mitotic cytokinesis; down regulation of cytokinesis, actomyosin contractile ring assembly involved in mitotic cytokinesis; down regulation of mitotic actomyosin contractile ring assembly; down-regulation of actomyosin contractile ring assembly involved in cytokinesis after mitosis; down-regulation of contractile ring assembly involved in mitotic cytokinesis
Parent terms: is a negative regulation of mitotic cytokinetic process; is a regulation of mitotic actomyosin contractile ring assembly; is a negative regulation of cytokinesis, actomyosin contractile ring assembly
Regulates: negatively regulates mitotic actomyosin contractile ring assembly
Aspect: biological process
Evidence codes: IMP mutant phenotype

Genes annotated directly (1):
- CDC28 (cyclin-dependent serine/threonine-protein kinase CDC28): involved in, IMP PMID:24413167
